Human astrovirus 1: curated Gene Ontology annotations
Source: UniProt-GOA
Evidence codes: IDA direct assay; IMP mutant phenotype; ISS sequence or structural similarity

T=3 icosahedral viral capsid (cellular component, GO:0039617)
- ORF2 (Capsid polyprotein VP90): located in, IDA PMID:22743104

serine-type peptidase activity (molecular function, GO:0008236)
- ORF1 (Non-structural polyprotein 1A): enables, IMP PMID:19249313

clathrin-dependent endocytosis of virus by host cell (biological process, GO:0075512)
- ORF2: involved in, ISS
